Organism: Gallus gallus
Source: Gene Ontology annotations
Aspect: biological process
Evidence codes: IEA electronic annotation

Genes annotated directly: involved in, IEA (4):
RELN, C1QL3, CSMD2, C1QL2

Further genes annotated to more specific terms (3):
NRXN1, NRXN3, ZDHHC12

GO term: postsynaptic density assembly
The aggregation, arrangement and bonding together of a set of components to form a postsynaptic density, a region that lies adjacent to the cytoplasmic face of the postsynaptic membrane at excitatory synapse.
Identifier: GO:0097107
Synonyms: post synaptic density assembly; post-synaptic density assembly; PSD assembly
Parent terms: is a postsynaptic density organization; is a postsynaptic specialization assembly; part of excitatory synapse assembly
Child terms with annotated genes: gephyrin clustering involved in postsynaptic density assembly (3)
